Organism: Homo sapiens
Source: Human Phenotype Ontology gene annotations

Genes with this phenotype in their diseases (2):
- FZD6 (frizzled class receptor 6): nonsyndromic congenital nail disorder 1 (OMIM:161050, 3/3)
- INSR (insulin receptor): Rabson-Mendenhall syndrome (OMIM:262190); Rabson-Mendenhall syndrome (ORPHA:769, frequent)

Phenotype: Onychauxis
Thickened nails without deformity.
Identifier: HP:0012542
Parent terms: is a Onychogryphosis
